microRNA set: RAP2A
Species: Homo sapiens
Database: miEAA, NPInter mature

microRNAs (52):
hsa-miR-1197, hsa-miR-124-3p, hsa-miR-1293, hsa-miR-130b-3p, hsa-miR-148b-3p, hsa-miR-155-3p, hsa-miR-17-3p, hsa-miR-187-3p, hsa-miR-19b-1-5p, hsa-miR-2116-3p, hsa-miR-24-2-5p, hsa-miR-299-3p, hsa-miR-3065-3p, hsa-miR-3127-5p, hsa-miR-3137, hsa-miR-3152-3p, hsa-miR-3155a, hsa-miR-3163, hsa-miR-3182, hsa-miR-339-3p, hsa-miR-33a-3p, hsa-miR-362-3p, hsa-miR-373-3p, hsa-miR-374a-3p, hsa-miR-374b-3p,
hsa-miR-376a-5p, hsa-miR-4257, hsa-miR-4276, hsa-miR-4277, hsa-miR-4307, hsa-miR-449c-3p, hsa-miR-484, hsa-miR-497-3p, hsa-miR-506-3p, hsa-miR-544a, hsa-miR-548x-3p, hsa-miR-561-3p, hsa-miR-570-3p, hsa-miR-576-3p, hsa-miR-593-3p, hsa-miR-600, hsa-miR-603, hsa-miR-608, hsa-miR-616-3p, hsa-miR-624-3p, hsa-miR-653-5p, hsa-miR-655-3p, hsa-miR-670-3p, hsa-miR-888-3p, hsa-miR-921,
hsa-miR-935, hsa-miR-942-5p
